Compound: chondroitin
Organism: Homo sapiens
Source: DSigDB
Evidence: text mining of abstracts

Genes named with it (16):
- CSPG4 (chondroitin sulfate proteoglycan 4): PMID 21596769, 24459987, 22394585, 23570717, 22910844, 22886575
- VCAN (versican): PMID 23519970, 21568872, 23071766, 22172131, 20615888, 21852687
- FGF13 (fibroblast growth factor 13): PMID 22199127, 24459987, 24459987, 22159417, 23595496, 21220932
- CHST15 (carbohydrate sulfotransferase 15): PMID 21456043, 20016933, 20016933, 21320570, 21169395, 23129769
- SPAM1 (sperm adhesion molecule 1): PMID 22451654, 24970149, 24970149, 24970149, 19889881
- NLK (nemo like kinase): PMID 21568872, 22910844, 23941206, 21284936, 21360441, 22835945
- CHSY3 (chondroitin sulfate synthase 3): PMID 23055330, 21468578, 21138417, 20929582, 22952769, 22952769
- CHST2 (carbohydrate sulfotransferase 2): PMID 24584141, 21747937, 24401833, 21169395, 21471214, 23129769
- PAGR1 (PAXIP1 associated glutamate rich protein 1): PMID 23055330, 23315448, 21193389, 22440395, 22124673, 21715327
- DCN (decorin): PMID 21647927, 21075844, 24447999, 23941206, 21360441, 22835945
- CHST11 (carbohydrate sulfotransferase 11): PMID 21456043, 20807643, 20807643, 22317973, 22317973, 21138417
- IL6 (interleukin 6): PMID 23046548, 20581009, 20581009, 23154924, 24738579
- C4A (complement C4A (Chido/Rodgers blood group)): PMID 22317973, 22456539, 23160071, 22835945, 21804080
- GPC5 (glypican 5): PMID 21506131, 21294126, 23053635, 23053635, 23053635, 23053635
- CD44 (CD44 molecule (IN blood group)): PMID 22199127, 24046088, 24592868, 21652703, 21652703, 22456539
- CHSY1 (chondroitin sulfate synthase 1): PMID 22280990, 22280990, 21129727, 24338203, 22952769, 20729547
